GO term: intracellular copper ion homeostasis
Species: Rattus norvegicus
Database: Gene Ontology annotations
Description: A homeostatic process involved in the maintenance of a steady state level of copper ions within a cell.
Identifier: GO:0006878
Synonyms: cellular copper ion homeostasis
Parent terms: is a intracellular monoatomic cation homeostasis; is a copper ion homeostasis
Aspect: biological process
Evidence codes: IBA biological aspect of ancestor; IDA direct assay; IEA electronic annotation; ISO sequence orthology; ISS sequence or structural similarity

Genes annotated directly (10):
- Sco2 (synthesis of cytochrome C oxidase 2): involved in, IEA
- Cox19 (cytochrome c oxidase assembly factor COX19): involved in, ISO
- Ankrd9 (ankyrin repeat domain 9): involved in, ISO
- Ccdc22 (CCC complex scaffolding subunit CCDC22): involved in, IEA; ISO
- Arf1 (ARF GTPase 1): involved in, ISO
- Abcb6 (ATP binding cassette subfamily B member 6): involved in, IDA PMID:18160489
- Atp7a (ATPase copper transporting alpha): acts upstream of or within, ISO | involved in, ISS; IBA; ISO
- Atp7b (ATPase copper transporting beta): acts upstream of or within, ISO | involved in, IBA
- App (amyloid beta precursor protein): acts upstream of or within, ISO | involved in, ISS
- Cp (ceruloplasmin): acts upstream of or within, ISO | involved in, ISS; ISO

Genes annotated directly: acts upstream of or within, ISO (7):
- Aplp2 (amyloid beta precursor like protein 2)
- Atox1 (antioxidant 1 copper chaperone)
- Commd3 (COMM domain containing 3)
- Prnd (prion like protein doppel)
- Sco1 (synthesis of cytochrome C oxidase 1)
- Slc31a1 (solute carrier family 31 member 1)
- Slc31a2 (solute carrier family 31 member 2)

Shown not to apply (1):
- Slc30a10 (solute carrier family 30, member 10): involved in, ISO
